Organism: Homo sapiens
Source: miEAA, miRTarBase mature

microRNAs (2):
hsa-miR-186-5p, hsa-miR-222-3p

microRNA set: CLDN23
